Organism: Caenorhabditis elegans
Source: Alliance of Genome Resources disease annotations
Evidence codes: IEA electronic annotation

Associated genes (2):
- tol-1 (TIR domain-containing protein): implicated via orthology, IEA based on Tlr4 (Rno)
- srp-8 (Serpin domain-containing protein): implicated via orthology, IEA based on SERPINA1 (Hsa)

Disease: ileitis
An inflammatory bowel disease characterized by inflammation located in ileum, has symptom diarrhea, has symptom abdominal pain, often in the right lower quadrant, has symptom weight loss.
Identifier: DOID:0060189
Synonyms: Crohn's ileitis
Parent terms: is a Crohn's disease; is a Ileal Diseases; is a Enteritis
